Organism: Homo sapiens
Source: GenCC gene-disease validity submissions

Genes (1):
- POLR3A (RNA polymerase III subunit A): strong (autosomal recessive, Labcorp Genetics (formerly Invitae)) PMID:27612211 PMID:30323018; supportive (autosomal recessive, Orphanet) PMID:30323018; definitive (autosomal recessive, G2P) PMID:12605447 PMID:17159124

Disease: Wiedemann-Rautenstrauch syndrome
Identifier: MONDO:0009910
